microRNA set: NONHSAG008536
Species: Homo sapiens
Database: miEAA, NPInter mature

microRNAs (7):
- hsa-miR-135b-5p
- hsa-miR-140-3p
- hsa-miR-199a-5p
- hsa-miR-199b-5p
- hsa-miR-3129-5p
- hsa-miR-532-3p
- hsa-miR-760
